Disease: optic atrophy 7
Species: Rattus norvegicus
Database: Rat Genome Database disease ontology annotations
Description: An optic atrophy characterized by juvenile onset, severe bilateral deficiency in visual acuity, optic disc pallor, and central scotoma that has material basis in homozygous or compound heterozygous mutation in the TMEM126A gene on chromosome 11q14.1.
Identifier: DOID:0111437
Synonyms: AUTOSOMAL RECESSIVE OPTIC ATROPHY, OPA7 TYPE; OPA7; optic atrophy 7 with or without auditory neuropathy; TMEM126A-RELATED DISORDERS
Parent terms: is a autosomal recessive disease; is a Hereditary Optic Atrophies
Evidence codes: ISO sequence orthology

Genes annotated directly (1):
- Tmem126a (transmembrane protein 126A): ISO from CTD; ISO from OMIM; ISO from ClinVar PMID:19327736
